# adult external mesothorax

Organism: Drosophila melanogaster
Source: FlyBase phenotype annotations (phenotypic class, or the anatomical structure affected)

All external features of the second adult thoracic segment.

Genes whose perturbation gives this phenotype (1):
- Pc (Polycomb): Pc<3> PMID:17916346

Further genes annotated to more specific terms (291):
ac, al, amos, Antp, ap, app, Appl, ara, Arp3, Arpc1, Art3, AsnRS, ATP7, aux, b, B-H2, bark, ber, betaTub60D, bk, boca, bowl, brc, Brd, bsc,
btv, Burs, Bx, C62, Cam, caup, CG11444, CG32137, chas, Chi, chic, chif, chn, ci, Cma, crc, crooked-setae, CSN8, ct, CtBP, ctp, cu, Cyt-c-d, dally, Dark,
Debcl, Delta, dfa, dft, dhm, dia, Dif, dl, Dph5, dpp, dpy, Dr, Dredd, Dronc, ds, Dscam1, dsh, Dsp1, e, E(f), E(spl)m8-HLH, E(spl)mbeta-HLH, ed, eEF1gamma, Egfr,
emc, en, Erect, exd, Fas2, fc, feo, fj, Fkbp14, flw, fout, frc, ft, fu, fw, Gas41, gbb, gcm, gig, grdf, gro, grunt, Gug, H, Hcf,
hep, hfp, hh, holn1, Hrb27C, hry, Hsp83, hth, Ipk2, Iswi, jv, kay, Khc, klar, klu, kuz, l(2)gd1, l(3)Me10, lawc, Lim1, lncRNA:SMRG, lqfR, M(2)58F, M(3)80, M(3)96CF,
M(3)99E, mam, Mat89Ba, mc, MED1, MED19, mel, meru, Mhc, mib1, mir-9a, mir-bft, mirr, mk, ml, Mmp1, Mmp2, mor, msc, muc, Myc, N, NAT1, neur, noc,
Nop56, Np, nrv2, nub, O-fut1, Oce, Orc4, osa, ovo, pad, park, Parp1, path, pic, Pink1, pit, pk, Pka-C1, pnr, PolG1, ppan, Ppcs, pph, ppo, Pri,
pros, Psc, Psn, ptc, ptg, Pu, put, pyd, pyp, qm, ra, rab, Rab6, Ras64B, Rbf, Rel, rk, RpL12, RpL14, RpL32, RpLP0-like, RpS13, RpS20, RpS21, RpS23,
RpS24, RpS3, rss, rumi, S, Sam-S, sav, sbr, sc, sca, scal, Scn, Scr, scruff, sd, Sec5, seq, shf, shg, Sirt1, skd, sloth1, sloth2, slpr, sm,
smo, Smr, sna, sno, Spc25, SpdS, speck, Src42A, ss, Ssdp, stan, stg, Stigmata, Streak, su(f), Su(ss), Su(z)2, sup, sv, swy, sxc, Sy, tai, tant, TBPH,
telegraph, temp, TER94, tetra, tf, tkv, Tollo, Tom, tou, trb, Trf2, tri, Trl, Tsc1, tsh, tup, Two-b, tyw, U, Uba1, Ubx, uex, un, unk, ups,
upt, usdy, ush, vg, vn, vri, wcd, wdn, wds, wg, with, wl, y, yki, Ype, Zw10

Identifier: FBbt:00004578
Parent terms: is a segmental subdivision of adult integument; part of adult mesothoracic segment; part of adult external thorax
Child terms with annotated genes: mesonotum (284); adult ventral external mesothorax (27)
